Cerebrotendinous xanthomatosis ORPHA:909
Homo sapiens, Enrichr library Orphanet Augmented 2021

Set type: genes associated with a disease
Resource: http://www.orphadata.org/

Genes (101):
- TNFSF12 (TNF superfamily member 12)
- SLC5A9 (solute carrier family 5 member 9)
- DYSF (dysferlin)
- SERPINA1 (serpin family A member 1)
- ALDH2 (aldehyde dehydrogenase 2 family member)
- TCN2 (transcobalamin 2)
- TYROBP (transmembrane immune signaling adaptor TYROBP)
- ALDH1A1 (aldehyde dehydrogenase 1 family member A1)
- C1QB (complement C1q B chain)
- FCER1G (Fc epsilon receptor Ig)
- SLC49A3 (solute carrier family 49 member 3)
- CD163 (CD163 molecule)
- SLC15A3 (solute carrier family 15 member 3)
- PID1 (phosphotyrosine interaction domain containing 1)
- PLEKHO2 (pleckstrin homology domain containing O2)
- ARHGEF10L (Rho guanine nucleotide exchange factor 10 like)
- CD4 (CD4 molecule)
- MAFB (MAF bZIP transcription factor B)
- PSAP (prosaposin)
- GASK1B (golgi associated kinase 1B)
- A2M (alpha-2-macroglobulin)
- ITM2B (integral membrane protein 2B)
- HAAO (3-hydroxyanthranilate 3,4-dioxygenase)
- CEBPD (CCAAT enhancer binding protein delta)
- FOLR2 (folate receptor beta)
- LGALS2 (galectin 2)
- TNS1 (tensin 1)
- PDK4 (pyruvate dehydrogenase kinase 4)
- ABCA1 (ATP binding cassette subfamily A member 1)
- GNPTG (N-acetylglucosamine-1-phosphate transferase subunit gamma)
- ARHGEF40 (Rho guanine nucleotide exchange factor 40)
- LRP1 (LDL receptor related protein 1)
- CAPN3 (calpain 3)
- SLC6A12 (solute carrier family 6 member 12)
- FAM20C (FAM20C golgi associated secretory pathway kinase)
- SERPING1 (serpin family G member 1)
- CD68 (CD68 molecule)
- FCGR3A (Fc gamma receptor IIIa)
- ZMYND15 (zinc finger MYND-type containing 15)
- SIGLEC1 (sialic acid binding Ig like lectin 1)
- FGL2 (fibrinogen like 2)
- OXER1 (oxoeicosanoid receptor 1)
- ASGR2 (asialoglycoprotein receptor 2)
- CTSB (cathepsin B)
- TOM1 (target of myb1 membrane trafficking protein)
- ACP5 (acid phosphatase 5, tartrate resistant)
- VSIG4 (V-set and immunoglobulin domain containing 4)
- CCR1 (C-C motif chemokine receptor 1)
- ADORA3 (adenosine A3 receptor)
- C1QC (complement C1q C chain)
- HNMT (histamine N-methyltransferase)
- CES1 (carboxylesterase 1)
- TMEM176A (transmembrane protein 176A)
- COL8A2 (collagen type VIII alpha 2 chain)
- FAM20A (FAM20A golgi associated secretory pathway pseudokinase)
- CHI3L1 (chitinase 3 like 1)
- SLC7A7 (solute carrier family 7 member 7)
- SIGLEC9 (sialic acid binding Ig like lectin 9)
- CPQ (carboxypeptidase Q)
- C2 (complement C2)
- SLAMF8 (SLAM family member 8)
- MS4A14 (membrane spanning 4-domains A14)
- VWF (von Willebrand factor)
- CD302 (CD302 molecule)
- GGTA1P
- CTSD (cathepsin D)
- TLR8 (toll like receptor 8)
- CSF1R (colony stimulating factor 1 receptor)
- TMEM176B (transmembrane protein 176B)
- CMKLR1 (chemerin chemokine-like receptor 1)
- TLR4 (toll like receptor 4)
- CLEC10A (C-type lectin domain containing 10A)
- STAB1 (stabilin 1)
- MS4A4A (membrane spanning 4-domains A4A)
- SMPDL3A (sphingomyelin phosphodiesterase acid like 3A)
- TLR2 (toll like receptor 2)
- TMIGD3 (transmembrane and immunoglobulin domain containing 3)
- MARCO (macrophage receptor with collagenous structure)
- ANPEP (alanyl aminopeptidase, membrane)
- CYP27A1 (cytochrome P450 family 27 subfamily A member 1)
- EPB41L3 (erythrocyte membrane protein band 4.1 like 3)
- GSN (gelsolin)
- CD14 (CD14 molecule)
- SIGLEC7 (sialic acid binding Ig like lectin 7)
- GLT1D1 (glycosyltransferase 1 domain containing 1)
- C1QA (complement C1q A chain)
- CST3 (cystatin C)
- IL13RA1 (interleukin 13 receptor subunit alpha 1)
- HK3 (hexokinase 3)
- AQP9 (aquaporin 9)
- LRRK2 (leucine rich repeat kinase 2)
- GPX3 (glutathione peroxidase 3)
- LYZ (lysozyme)
- PTGDS (prostaglandin D2 synthase)
- FPR3 (formyl peptide receptor 3)
- MRC1 (mannose receptor C-type 1)
- SIRPA (signal regulatory protein alpha)
- RNASE1 (ribonuclease A family member 1, pancreatic)
- FCGRT (Fc gamma receptor and transporter)
- RASSF4 (Ras association domain family member 4)
- LYVE1 (lymphatic vessel endothelial hyaluronan receptor 1)
